# macrophage peri LPS thio 7hrs

Organism: Mus musculus
Source: Enrichr library Mouse Gene Atlas
Set type: genes expressed above or below average in a tissue or tissue sample
Resource: http://biogps.org/downloads/

Genes (706):
1110020C17Rik 1110038F14Rik 1500002I01Rik 1700018M17Rik 1700024P12Rik 1700034J05Rik 1700066C05Rik 1700084C06Rik 1700094J05Rik 1700113P08Rik 1700128E19Rik 1810021M19Rik 2210406H18Rik 2210411G17Rik 2310058F05Rik 2510009E07Rik 2610021J01Rik 2900011F02Rik 2900024J01Rik 2900060K15Rik 2900064F13Rik 2900064K03Rik 3110027N22Rik 3110054G05Rik 3110062G12Rik
3200001G23Rik 4632404M16Rik 4833419A21Rik 4833419G08Rik 4833422M21Rik 4921511E18Rik 4921518K17Rik 4930413E15Rik 4930432H08Rik 4930445N18Rik 4930448K20Rik 4930449I04Rik 4930473A02Rik 4930485G23Rik 4930488N15Rik 4930505O19Rik 4930509E22Rik 4930509H03Rik 4930517G19Rik 4930533B18Rik 4930534I15Rik 4930566N20Rik 4930567K12Rik 4930578G10Rik 4930579G18Rik
4930583I09Rik 4931407J08Rik 4932702M13Rik 4933403J19Rik 4933413C19Rik 4933413I22Rik 4933417G07Rik 4933425M03Rik 4933432I03Rik 4933440K10Rik 5033423K11Rik 5033425B01Rik 5033428C03Rik 5330428N10Rik 5430430B14Rik 5730408K05Rik 5730420F10Rik 5830432F11Rik 5830433D23Rik 5830437K03Rik 5930427J20Rik 6030445D17Rik 6330419E04Rik 6530401F13Rik 6530402F18Rik
8030442B05Rik 8430422H06Rik 8430432A02Rik 9130015A21Rik 9330121J05Rik 9330169L03Rik 9330175E14Rik 9430032J07Rik 9430081G06Rik 9530047P18Rik A030012G06Rik A630072M18Rik A930007I19Rik A930028O11Rik AA675344 AA960436 Aanat Abcc5 Abracl Aco1 Acod1 Adamtsl5 Adap2 Adar Adck1
Adgra3 Adgrg6 Adora2a Aff1 Aftph Agtrap AI607873 AI837181 Aida AIM1 Alcam Amelx Ankfy1 Ankle2 Ankrd10 Anxa7 Ap1g1 Apba1 Arel1 Arhgef17 Arid5a Arl8a Arrdc4 Art1 Ascc3
Atf3 Atp10a Atp1a1 Atp6v0b Atp6v1e1 AU014756 AU020147 AU021884 AU022077 AU022186 AU022538 AU040096 AW112010 Azi2 B230104F01Rik B4galt5 B830008J18RIK B930096F20RIK Bambi-ps1 Batf2 BC006779 BC028454 BC048403 Bfar Brd2
Btrc C030018P15Rik C430039J16Rik C77267 C77874 C79356 C86090 C87115 C87882 Ca13 Cacna1e Calhm6 Capg Cars2 Casp4 Casp7 Catsperg2 Cby3 Ccdc71l Ccdc86 Ccdc97 Ccl2 Ccl3 Ccl5 Ccrl2
Cd200 Cd274 Cd40 Cd69 Cd80 Cd86 Cdyl2 Cebpb Cemip2 Cept1 Cerkl Cers6 Cflar Cggbp1 Ch25h Chmp4b Chp1 Clcn7 Clec4e Clic4 Clmp Cmklr1 Cmpk2 Cmtr1 Coa5
Coxfa4l3 Cpeb4 Cracd Cramp1 Creb5 Cryga Csf2ra Ctsb Ctsz Cxadr Cxcl10 Cxcl16 Cxcl2 Cxcl3 Cybb Cyp3a16 Cyth1 D10ERTD584E D19Ertd79e D6Ertd490e D8Ertd107e Daxx Dbnl Dcbld2 Dcp2
Dcps Dcun1d5 Ddhd1 Ddx49 Ddx6 Ddx60 Defa15 Dennd1a Dhcr24 Dhps Dhx58 Dkk4 Dram1 Dram2 Drd3 Dse Dtx3l Dusp28 Dyrk2 E230025N22Rik Eda Edn1 Eeig2 Eif2ak2 Eif2b5
Eif3l Eif6 Eme2 Enho Enpp4 Epsti1 Erap1 Esd Etnk1 Etv6 Evx1 Evx1os Exoc3l4 Exosc2 Ext1 F10 F7 Fam20c Fam219a Fam241a Fam53c Fancd2 Fbrs Fbxo42 Fbxw17
Fgfbp3 Fndc3a G530011O06Rik Gabrd Gadd45b Gbp2 Gbp3 Gbp6 Gch1 Gm12185 Gm15247x Gm20559 GM9461 Gm9706 Gna13 Gna15 Gng13 Gpatch3 Gpnmb Gprin1 Grin2b Gsap Gsdmd Gtf2a1 Gtpbp2
H2-Q8 H2-T24 H2bw2 Hcar2 Herc6 Hif3a Hipk2 Hivep3 Hk3 Hmg20a Hsd17b13 Hspa12a Htra4 Icam1 Ids Ifi203 Ifi204 Ifi209 Ifi213 Ifi35 Ifi47 Ifih1 Ifit1 Ifit2 Ifit3
Ifngr2 Igsf6 Igsf8 Igtp Ikbke Il12a Il12b Il13ra1 Il15 Il15ra Il18 Il18bp Il1a Il1b Il1r1 Il1rn Il3ra Il6 Inhba Ino80 Intu Irf1 Irf5 Irf7 Irgm1
Irgm2 Isg20 Ist1 Itga5 Jak2 Jakmip2 Katna1 Kcnj6 Kcnq2 Kdm7a Keap1 Sco1 Klb Kpna3 Krt33b Krtap19-3 Krtap19-5 Krtap5-2 Krtap5-5 Lacc1 Lamb1 Larp1 Leng9 Lgals3bp Lgals8
Lgals9 Tgs1 Lmx1a LOC100503725 LOC100503912 LOC100504206 Lrmda Ltn1 Ly9 Lyz3 Macir Mafk Malt1 Mapk6 Marchf5 Max Mecp2 Med15 Mefv Mertk Met Milr1 Mindy1 Mir155 Mitd1
Mlkl Mllt6 Mmd2 Mmp12 Mmp14 Mmp20 Mndal Mocs1 Mon1b Morrbid Mov10 Mrgpra1 Mrpl27 Ms4a4c Ms4a6d Ms4a7 Msi2 Mtdh Mthfr Mtmr14 Mx1 Mx2 Myd88 Nmi Myof
N4bp1 Naa25 Nampt Ndn Ndufb1 Nectin1 Neurog1 Nfkb2 Nfkbib Nlrc5 Nlrp9c Nod1 Npc2 Nr4a3 Nrp2 Nrsn2 Nsd3 Nsl1 Nt5c3 Nub1 Nudt9 Lnpk Oas1a Oas1b Oas2
Oas3 Oasl1 Oasl2 Oaz3 Obox5 Ogfr Or13c7 Or2t45 Or52n4 P2rx4 Pacs2 Parp11 Parp12 Parp14 Parp9 Pawr Pcdhb18 Pcgf5 Pdpn Perm1 Pex16 Pgs1 Phc2 Phf11d Pi4k2a
Piezo1 Pigs Plaa Plaur Plcl2 Plek Plekhf2 Plekhn1 Plekho2 Plk2 Plxna1 Pnp Pnpt1 Pogk Pou3f1 Ppfia1 Ppfia3 Ppfibp2 Ppp4r2 Ppp6r1 Prkx Prmt7 Prss37 Psmb10 Psmb6
Psmb8 Psmb9 Psmd10 Psme2 Ptafr Ptgfr Ptgs2 Ptpn11 Ptprj Ptprjos1 Rab20 Rab21 Rab22a Rab32 Rab5c Rabgef1 Rae1 Ralgds Rap1b Rap2a Rap2c Rars1 Rasa4 Rbl1 Rbm7
Rela Relch Rftn2 Rhbdf2 Rhoc Rigi Rassf4 Riox2 Ripk2 Ripor3 Rnaset2a Rnf114 Rnf135 Rnf149 Rnf213 Rnf214 Rnf225 Rnf31 Rps6ka2 Rps6ka4 Rrp7a Rsad2 Rtp4 Samd9l Samhd1
Sap30 Sass6 Sav1 Sbds Sbno1 Scarf1 Scn3a Sec24b Sema6c Serhl Serpinb2 Setdb2 Sgpl1 Sh2b1 Sh3bp2 Sh3bp5 Sh3tc1 Slamf7 Slamf8 Slc11a2 Slc12a4 Slc15a3 Slc25a44 Slc2a6 Slc30a1
Slc31a2 Slc35e4 Slc44a1 Slc7a11 Slc7a2 Slc9a8 Slc9d1 Slco3a1 Slfn1 Slfn2 Slfn4 Slfn5 Slfn8 Slfn9 Slpi Slx4ip Smg7 Smim30 Snord89 Snrnp35 Snrpd3 Snx10 Sod2 Sox14 Sp100
Sp110 Spi16 Sppl2a Spred1 Sptlc2 Sqor Src St6galnac4 Stam2 Stard3 Stat1 Stat2 Stx11 Stx2 Stx3 Stx4a STXBP3A Tac1 Taf9b Tank Tap1 Tap2 Tapbp Tapbpl Tas2r108
Tbc1d13 Tbk1 Tektip1 Tent4a Tfcp2l1 Tgm2 Tifa Tlr2 Tlr3 Tlr6 Tlr7 Tlr9 Tmco5a Tmem140 Tmem184b Tmem192 Tmem202 Tmem215 Tmem67 Tnf Tnfrsf1b Tnfrsf8 Tnfsf10 Tnip1 Tor1aip1
Tor1aip2 Tor3a Traf6 Trafd1 Treml6 Trim12c Trim14 Trim21 Trim25 Trim26 Trim30a Trim30d Trip12 Trub1 Ttc39b Ttc9c Tufm Tut7 Uba7 Ubox5 Ubxn10 Ugcg Uqcc1 Urgcp Usp12
Usp18 Usp26 Usp49 Vat1 Vcpip1 Vmn1r15 Vmn1r53 Vnn3 Vps37c Vps54 Wars1 Washc4 Wdr37 Whamm Xaf1 Xkr8 Xrn1 Zbp1 Zbtb49 Zc3h12a Zc3hav1 Zcchc2 Zdhhc18 Zfand2a Zfp213
Zfp513 Zfp800 Zfp991 Znfx1 Zup1 Zyx
